Rigid spine syndrome
Homo sapiens, Harmonizome dataset CTD Gene-Disease Associations

Rigid spine syndrome (RSS) is a slowly progressive childhood-onset congenital muscular dystrophy (see this term) characterized by contractures of the spinal extensor muscles associated with abnormal posture (limitation of neck and trunk flexure), progressive scoliosis of the spine, early marked cervico-axial muscle weakness with relatively preserved strength and function of the extremities and progressive respiratory insufficiency. (Orphanet Rare Disease Ontology, Orphanet_97244)

Link: http://ctdbase.org/detail.go?type=disease&acc=MESH:C535683
Set type: disease
Association: gene-disease associations by manual literature curation
Measurement: association by literature curation

Genes (1):
- SELENON (selenoprotein N)
